some die during embryonic stage (part 2 of 4)
Drosophila melanogaster, FlyBase phenotype annotations (phenotypic class, or the anatomical structure affected)

A phenotype of a population that is the death of a significant proportion of animals in that population during the embryonic stage.

Identifier: FBcv:0002041
Parent terms: is a increased mortality during development
Child terms with annotated genes: majority die during embryonic stage (1180)
Aspect: phenotypic class

Genes whose perturbation gives this phenotype, continued:
- fs(1)M3: fs(1)M3<11-1472> (maternal effect); fs(1)M3<K1> PMID:17246182
- fs(1)M32: fs(1)M32<unspecified> (rescuable maternal effect, cold sensitive) PMID:405273
- fs(1)M40 (female sterile (1) M40): fs(1)M40<1> (recessive, maternal effect, recessive) PMID:405273
- fs(1)M41: fs(1)M41<1> (rescuable maternal effect) PMID:405273
- fs(1)M43: fs(1)M43<1> (recessive, maternal effect, recessive, heat sensitive) PMID:405273
- fs(1)M46: fs(1)M46<1> (recessive, maternal effect, recessive) PMID:405273
- fs(1)M56: fs(1)M56<1> (rescuable maternal effect, heat sensitive) PMID:405273
- fs(1)M57: fs(1)M57<4> (recessive, maternal effect, recessive) PMID:405273; fs(1)M57<3> (recessive, maternal effect, recessive) PMID:405273; fs(1)M57<1> (recessive, maternal effect, recessive) PMID:405273; 1 more
- fs(1)M58: fs(1)M58<1> (rescuable maternal effect, heat sensitive) PMID:405273
- fs(1)M63 (female sterile (1) M63): fs(1)M63<1> (recessive, maternal effect, recessive) PMID:405273; fs(1)M63<2> (recessive, maternal effect, recessive) PMID:405273
- fs(1)M8: fs(1)M8<1> (rescuable maternal effect) PMID:405273
- fs(1)MY18: fs(1)MY18<1> (recessive)
- fs(1)N: fs(1)N<14> (maternal effect) PMID:11959840; fs(1)N<210> (maternal effect) PMID:1638983; fs(1)N<1> (maternal effect) PMID:2123163
- fs(1)Ya: fs(1)Ya<14-77> (recessive, maternal effect, recessive) PMID:405273; fs(1)Ya<6> (recessive, maternal effect, recessive) PMID:405273; fs(1)Ya<5> (recessive, maternal effect, recessive) PMID:405273
- fs(2)51Fb: fs(2)51Fb<QL46> (recessive, maternal effect, recessive) PMID:2492966
- fs(2)al: fs(2)al<1> (recessive, maternal effect, recessive) PMID:8984096; fs(2)al<3> (recessive, maternal effect, recessive) PMID:8984096; fs(2)al<4> (recessive, maternal effect, recessive) PMID:8984096; 3 more
- Fs(2)Ket: Fs(2)Ket<c02473> (maternal effect) PMID:22384376; Fs(2)Ket<RX13> (maternal effect) PMID:22384376; Fs(2)Ket<e02657> (maternal effect) PMID:22384376; 3 more
- fs(2)mel1: fs(2)mel1<1> (recessive, maternal effect, recessive)
- fs(2)mel2 (female sterile (2) maternal effect lethal 2): fs(2)mel2<3> (recessive, maternal effect, recessive)
- fs(2)mel3: fs(2)mel3<2> (recessive, maternal effect, recessive); fs(2)mel3<3> (recessive, maternal effect, recessive); fs(2)mel3<1> (recessive, maternal effect, recessive)
- fs(2)mel4: fs(2)mel4<2> (recessive, maternal effect, recessive); fs(2)mel4<1> (recessive, maternal effect, recessive)
- fs(2)mel5: fs(2)mel5<1> (recessive, maternal effect, recessive); fs(2)mel5<2> (recessive, maternal effect, recessive)
- fs(2)mel6: fs(2)mel6<1> (semidominant)
- fs(2)mel7: fs(2)mel7<1> (semidominant)
- Fs(3)Apc: Fs(3)Apc<1> (recessive, maternal effect, recessive) PMID:9486793; Fs(3)Apc<1> (dominant, maternal effect, maternal effect) PMID:2499514
- Fs(3)Ava: Fs(3)Ava<1> (dominant, maternal effect, maternal effect) PMID:2499514
- Fs(3)Bak: Fs(3)Bak<1> (dominant, maternal effect, maternal effect) PMID:2499514
- Fs(3)Ber (Female sterile (3) Bercel): Fs(3)Ber<1> (maternal effect) PMID:2499514; Fs(3)Ber<2> (maternal effect) PMID:2499514
- Fs(3)Boj: Fs(3)Boj<1> (maternal effect) PMID:2499514
- Fs(3)Bot: Fs(3)Bot<1> (maternal effect) PMID:2499514
- Fs(3)Dam: Fs(3)Dam<2> (maternal effect) PMID:2499514; Fs(3)Dam<1> (maternal effect) PMID:2499514
- Fs(3)Far: Fs(3)Far<1> (maternal effect) PMID:2499514
- fs(3)G1 (female sterile (3) of Gill): fs(3)G1<1> (maternal effect)
- Fs(3)Ger: Fs(3)Ger<1> (maternal effect) PMID:2499514
- fs(3)HO5B: fs(3)HO5B<1> (recessive, maternal effect, recessive)
- Fs(3)Hod: Fs(3)Hod<1> (maternal effect) PMID:2499514
- Fs(3)Hub: Fs(3)Hub<4> (maternal effect) PMID:2499514; Fs(3)Hub<2> (maternal effect) PMID:2499514; Fs(3)Hub<3> (maternal effect) PMID:2499514; 1 more
- Fs(3)Jut: Fs(3)Jut<1> (maternal effect) PMID:2499514
- Fs(3)Kar (Female sterile (3) Kartal): Fs(3)Kar<1> (maternal effect) PMID:2499514
- Fs(3)Kel: Fs(3)Kel<1> (maternal effect) PMID:2499514
- Fs(3)Kev (Female sterile (3) Keve): Fs(3)Kev<1> (maternal effect) PMID:2499514
- Fs(3)Kun: Fs(3)Kun<1> (maternal effect) PMID:2499514
- Fs(3)Lev (Female sterile (3) Levente): Fs(3)Lev<1> (maternal effect) PMID:2499514
- Fs(3)Pal: Fs(3)Pal<1> (maternal effect) PMID:2499514
- Fs(3)Pil: Fs(3)Pil<1> (maternal effect) PMID:2499514
- Fs(3)Pud: Fs(3)Pud<1> (maternal effect) PMID:2499514
- Fs(3)Ros: Fs(3)Ros<1> (maternal effect) PMID:2499514
- Fs(3)Tev: Fs(3)Tev<1> (maternal effect) PMID:2499514
- Fs(3)Ton: Fs(3)Ton<1> (maternal effect) PMID:2499514
- Fs(3)Var: Fs(3)Var<1> (maternal effect) PMID:2499514
- Fs(3)Zer: Fs(3)Zer<2> (maternal effect) PMID:2499514; Fs(3)Zer<1> (maternal effect) PMID:2499514
- Fs(3)Zol (Female sterile (3) Zolta): Fs(3)Zol<1> (maternal effect) PMID:2499514
- Fs(3)Zom (Female sterile (3) Zombor): Fs(3)Zom<1> (maternal effect) PMID:2499514
- fsd: fsd<KG02393> (maternal effect, heat sensitive) PMID:21170036
- ft: ft<15> (recessive) PMID:3417051; ft<G> (recessive) PMID:3417051; ft<G-rv> (recessive) PMID:3417051
- ftz: ftz<Rpl> (recessive) PMID:2276626; ftz<unspecified> (recessive); ftz<5> (heat sensitive) PMID:6421639; 6 more
- ftz-f1 (ftz transcription factor 1): ftz-f1<209> (recessive) PMID:9020363; ftz-f1<282> (recessive) PMID:9020363; ftz-f1<209> PMID:11157757; 4 more
- fu: fu<5> PMID:13338458; fu<41> PMID:10457013; fu<7> PMID:13338458; 4 more
- fus: fus<7> (recessive) PMID:11133153; fus<6> (recessive) PMID:11133153; fus<4> (recessive) PMID:11133153; 6 more
- fzr: fzr<G0326>; fzr<CR00643-TG4.2> (male) PMID:34788397
- fzy: fzy<ID> (recessive) PMID:2123463; fzy<unspecified> (recessive); fzy<2> (recessive) PMID:8223258; 4 more
- Gad1: Gad1<G373S> (recessive) PMID:10939332; Gad1<A30> (recessive) PMID:10939332; Gad1<E143K> (recessive) PMID:10939332; 1 more
- Gadd45: Gadd45<F17> PMID:33913484
- Galphai: Gαi<P20> PMID:12925708
- gammaCOP: γCOP<12> (recessive) PMID:18802472; γCOP<S057302> (recessive) PMID:9409832; γCOP<6> (recessive) PMID:18802472; 3 more
- gammaTub37C: γTub37C<unspecified> (recessive) PMID:2492966; γTub37C<1> (recessive) PMID:9155007
- gcm: gcm<rA87.P> (recessive) PMID:17654713; gcm<k08412> (recessive) PMID:7789767; gcm<26> (recessive) PMID:19598118; 4 more
- Gcna: Gcna<KO> (maternal effect) PMID:31839537
- gd: gd<X-60-37> (non-rescuable maternal effect, recessive); gd<X-138-13> (non-rescuable maternal effect, recessive); gd<X-28-8> (non-rescuable maternal effect, recessive); 6 more
- Ge-1: Ge-1<41> PMID:32007453
- Ggamma1: Gγ1<N159> (recessive) PMID:16121192
- gl(1)145-32: gl(1)145-32<X-197-36> (non-rescuable maternal effect, recessive); gl(1)145-32<X-145-32> (non-rescuable maternal effect, recessive); gl(1)145-32<X-197-36> (maternal effect, recessive) PMID:15166158; 1 more
- gl(1)82-33: gl(1)82-33<X-82-33> (non-rescuable maternal effect, recessive); gl(1)82-33<X-82-33> (maternal effect, recessive) PMID:15166158
- gl(1)83-27: gl(1)83-27<X-83-27> (non-rescuable maternal effect, recessive)
- gl(2L)137-8: gl(2L)137-8<2L-137-8> (maternal effect, recessive) PMID:15166158
- gl(2L)179-26 (gl(2L)179-26): gl(2L)179-26<2L-179-26> (non-rescuable maternal effect, recessive); gl(2L)179-26<2L-179-26> (maternal effect, recessive) PMID:15166158
- gl(2L)210-31: gl(2L)210-31<2L-210-31> (non-rescuable maternal effect, recessive)
- gl(2L)266-11: gl(2L)266-11<2L-266-11> (non-rescuable maternal effect, recessive)
- gl(2L)343-11: gl(2L)343-11<2L-343-11> (maternal effect, recessive) PMID:15166158; gl(2L)343-11<2L-343-11> (non-rescuable maternal effect, recessive)
- gl(2L)37-36: gl(2L)37-36<2L-37-36> (non-rescuable maternal effect, recessive)
- gl(2L)50-27: gl(2L)50-27<2L-50-27> (maternal effect, recessive) PMID:15166158
- gl(2R)18-14: gl(2R)18-14<2R-18-14> (maternal effect, recessive) PMID:15166158
- gl(2R)2-11: gl(2R)2-11<2R-2-11> (maternal effect, recessive) PMID:15166158; gl(2R)2-11<2R-2-11> (non-rescuable maternal effect, recessive)
- gl(2R)243-17 (gl(2R)243-17): gl(2R)243-17<2R-243-17> (non-rescuable maternal effect, recessive)
- gl(2R)279-37: gl(2R)279-37<2R-279-37> (non-rescuable maternal effect, recessive)
- gl(2R)62-37: gl(2R)62-37<2R-62-37> (maternal effect, recessive) PMID:15166158
- gl(3R)53-6: gl(3R)53-6<3R-53-6> (maternal effect, recessive) PMID:15166158
- gl(3R)60-38: gl(3R)60-38<3R-60-38> (maternal effect, recessive) PMID:15166158; gl(3R)60-38<3R-60-38> (non-rescuable maternal effect, recessive)
- gl(3R)66-35: gl(3R)66-35<3R-66-35> (non-rescuable maternal effect, recessive); gl(3R)66-35<3R-66-35> (maternal effect, recessive) PMID:15166158
- gl(3R)70-22: gl(3R)70-22<3R-70-22> (maternal effect, recessive) PMID:15166158; gl(3R)70-22<3R-70-22> (non-rescuable maternal effect, recessive)
- Gli: Gli<AE2Δ45> PMID:21045109; Gli<4> (recessive) PMID:2123463; Gli<3> (recessive) PMID:2123463
- glu: glu<88-82> (recessive) PMID:11267866; glu<k08819>; glu<k08819> (recessive) PMID:11267866; 1 more
- GluRIIC: GluRIIC<1> PMID:14960613; GluRIIC<2> PMID:14960613
- GluRIID: GluRIID<1> (recessive) PMID:15788777; GluRIID<2> (recessive) PMID:15788777
- God60D: God60D<1> (recessive, maternal effect, recessive) PMID:9398441
- Gpdh1 (Glycerol-3-phosphate dehydrogenase 1): Gpdh1<A10> (maternal effect) PMID:35536221
- gpp: gpp<8> (recessive) PMID:15371351
- Gprk2: Gprk2<06936> (recessive, maternal effect, recessive) PMID:12535651
- grau: grau<RG1> (recessive, maternal effect, recessive) PMID:2492966; grau<QQ36> (recessive, maternal effect, recessive) PMID:2492966; grau<QF31> (recessive, maternal effect, recessive) PMID:10924478; 3 more
- grh: grh<B35> PMID:1909284; grh<B28> PMID:1909284; grh<NΔ447.hs> PMID:8248145; 8 more
- Grip71: Grip71<120> (maternal effect) PMID:23213433
- grk: grk<ED22> (maternal effect) PMID:7925025
- grn: grn<unspecified> (recessive)
- gro: gro<B93> (recessive) PMID:1427039; gro<942> (recessive) PMID:11063695; gro<781> (recessive) PMID:11063695; 8 more
- grp: grp<fs1> (non-rescuable maternal effect) PMID:17409117; grp<Z5170> (maternal effect) PMID:17895362; grp<06034> (maternal effect) PMID:9214509; 3 more
- gry: gry<MB06920> (recessive) PMID:19942856
- Gs1: Gs1<PM11-19> (non-rescuable maternal effect) PMID:1363402; Gs1<thg> (recessive, maternal effect, recessive) PMID:8937983; Gs1<fsP52> (recessive, maternal effect, recessive) PMID:8937983
- gsb: gsb<01155> (recessive) PMID:8978055; gsb<hs.PBH> (heat sensitive) PMID:8223460
- Gsc: Gsc<2> (recessive) PMID:8670808
- gsu: gsu<2R-256-15> (non-rescuable maternal effect, recessive); gsu<2R-6-30> (non-rescuable maternal effect, recessive); gsu<unspecified> (maternal effect, recessive) PMID:15166158
- gt: gt<X11> (recessive) PMID:6437900; gt<X11> (recessive) PMID:2499512; gt<YA82> (recessive); 2 more
- Gug: Gug<3L-22-3> (maternal effect, recessive) PMID:15166158; Gug<03928> PMID:16445904; Gug<unspecified> (maternal effect) PMID:11792320; 2 more
- H: H<1171> (recessive) PMID:11063695; H<1997> (recessive) PMID:11063695; H<3194> (recessive) PMID:11063695; 1 more
- hap (hapless): hap<1> (recessive) PMID:8608920
- hb: hb<NRE2> (dominant, maternal effect, maternal effect) PMID:7889568; hb<NRE1> (maternal effect) PMID:9660969; hb<Drv6> (recessive) PMID:3100363; 31 more
- hbn: hbn<4028> PMID:33993980; hbn<15227>; hbn<4028>
- HDAC1: HDAC1<04556> (maternal effect) PMID:8978055; HDAC1<04556> (germline clone) PMID:10359792; HDAC1<04556> (recessive) PMID:10485845
- hep: hep<1> (recessive); hep<1> (recessive) PMID:9224721; hep<1> (recessive) PMID:10556069; 2 more
- her: her<mat-1> (maternal effect) PMID:16624855
- hh: hh<8> (recessive) PMID:8287799; hh<4> (heat sensitive) PMID:1280560; hh<21> (recessive) PMID:8287482; 8 more
- hid (head involution defective): hid<H109> (recessive) PMID:1752422; hid<A22> (recessive) PMID:1752422; hid<A206> (recessive) PMID:1752422; 3 more
- Hipk: Hipk<unspecified> (recessive, maternal effect, recessive) PMID:19013449
- Hira (hira): Hira<185b> (recessive) PMID:21559343; Hira<HR1> (recessive) PMID:21559343; Hira<185b> (recessive); 1 more
- hkb: hkb<2> PMID:2158673; hkb<1> PMID:2158673
- Hmgcr: Hmgcr<01152> (rescuable maternal effect) PMID:8978055; Hmgcr<clb1> (recessive) PMID:9853754; Hmgcr<clb2> (recessive) PMID:9853754; 1 more
- Hmgs: Hmgs<06214> (maternal effect) PMID:8978055
- hoernchen: hoernchen<X-144-28> (maternal effect, recessive) PMID:15166158; hoernchen<X-144-28> (non-rescuable maternal effect, recessive)
- hoip: hoip<k07104> (recessive) PMID:7789767
- hop: hop<25> (maternal effect) PMID:12586062; hop<2> (rescuable maternal effect) PMID:8608595; hop<25> (rescuable maternal effect) PMID:8608595
- how: how<stru-3R-3> (recessive) PMID:9136017; how<e44> (recessive) PMID:9118803; how<18> (recessive) PMID:9169854; 2 more
- hpRNA:CR32205: hpRNA:LINR-1<Δ> (maternal effect) PMID:36044841
- Hr3: Hr3<R107G> PMID:10419696; Hr3<W284X> PMID:20463884; Hr3<22-35> PMID:10419696; 2 more
- Hrb27C: Hrb27C<10280> (recessive) PMID:8573790; Hrb27C<02647> (recessive) PMID:8573790
- hry: hry<41> PMID:7697718; hry<L43a> (recessive) PMID:8375341; hry<08247> (recessive) PMID:8978055; 2 more
- Hsc70-3: Hsc70-3<G0341>
- Hsc70-4: Hsc70-4<03550> (maternal effect) PMID:8978055
- Hsl: Hsl<1> PMID:33538247
- Hsp110: Hsp110<S031820> (recessive) PMID:10767537; Hsp110<1> (recessive) PMID:10767537; Hsp110<S134802> (recessive) PMID:10767537; 5 more
- Hsp60A: Hsp60A<G93> (recessive) PMID:10456322; Hsp60A<F437> (recessive) PMID:27747423; Hsp60A<F409> (recessive) PMID:27747423; 2 more
- Hsp83: Hsp83<4C> (recessive) PMID:11526071; Hsp83<3C> (recessive) PMID:11526071
- hth (homothorax): hth<dtl-S142204> (recessive); hth<06762> (recessive) PMID:9346235; hth<Meis1-P2> (recessive) PMID:9463350; 13 more
- htl: htl<AB42> (recessive) PMID:8957001; htl<ZZ81> (recessive) PMID:8957001
- hyx (hyrax): hyx<1> PMID:16630820; hyx<2> PMID:16630820
- hzg: hzg<C91> (maternal effect) PMID:31491385
- if: if<C3C> (recessive) PMID:9539430; if<26> (recessive) PMID:9539430; if<K13> (recessive) PMID:9539430; 49 more
- ifc (infertile crescent): ifc<l.18.59I> (recessive) PMID:9819060; ifc<des> (recessive) PMID:9003299
- Ih: Ih<GS50880> PMID:28286469
- Ilk: Ilk<1> (recessive) PMID:11238456
- Incenp: Incenp<EC3747> PMID:16507586; Incenp<QA26> (recessive) PMID:2492966
- Indy: Indy<P115>
- Ino80: Ino80<Δ4> (recessive) PMID:20545766; Ino80<Δ3> (recessive) PMID:20545766
- InR: InR<05545> (recessive) PMID:7628438; InR<87> (recessive) PMID:7628438; InR<76> (recessive) PMID:7628438; 15 more
- insc: insc<k07505> (recessive) PMID:7789767; insc<k12405> (recessive) PMID:7789767; insc<k07701> (recessive) PMID:7789767; 1 more
- Inx2: Inx2<G0364>
- jeb: jeb<SH0422> (recessive) PMID:17350579
- jhamt: jhamt<2> PMID:38741075
- Jra: Jra<76-19> (recessive) PMID:9224721; Jra<IA109> (recessive) PMID:9224723; Jra<IA109> (recessive) PMID:9224720; 5 more
- jumu: jumu<06439> PMID:10910130
- juv: juv<2B> (recessive) PMID:1551578
- kay: kay<2> (recessive, heat sensitive) PMID:9405368; kay<S135103> (recessive) PMID:18571877; kay<EY08232> (recessive) PMID:18571877; 4 more
- KCNQ: KCNQ<64B> (maternal effect) PMID:16267222; KCNQ<18B> (maternal effect) PMID:16267222; KCNQ<42B> (maternal effect) PMID:16267222; 2 more
- kdn (knockdown): Cs1<G0033>; Cs1<G0194>
- Khc: Khc<27> (germline clone) PMID:11000113; Khc<27> PMID:16077093
- kkv: kkv<DZ8> (recessive) PMID:15747378; kkv<DZ8> (recessive) PMID:12019232; kkv<1> (recessive) PMID:15747378; 8 more
- klar: klar<YG3> (maternal effect, cold sensitive) PMID:25049271
- Klp3A: Klp3A<mei-352> (maternal effect) PMID:15965253; Klp3A<63e4> (maternal effect) PMID:9199363; Klp3A<4> (maternal effect) PMID:9199363; 5 more
- Klp61F: Klp61F<Mk2> (recessive)
- kn: kn<KN3> (recessive) PMID:9383063; kn<SA1> PMID:10704845; kn<KN1> (recessive) PMID:9383063; 4 more
- kni: kni<3> (recessive) PMID:7867508; kni<unspecified> (recessive)
- knk: knk<unspecified> (recessive)
- Kr: Kr<If-R1> (recessive) PMID:9724781; Kr<unspecified> (recessive); Kr<25> (recessive) PMID:9724781
- Kr-h1: Kr-h1<k04411> (recessive); Kr-h1<7id> (recessive) PMID:15031105
- kri: kri<F9> PMID:26271729; kri<F1> PMID:26271729
- krz: krz<S047819> PMID:20802461
- kune (kune-kune): kune<C309> (recessive) PMID:20407131
- kuz: kuz<R1-4> PMID:16713197; kuz<F2-16> PMID:16713197; kuz<P2-108> PMID:16713197; 3 more
- l(1)10Ai: l(1)10Ai<1> (recessive) PMID:2499512
- l(1)10Aj: l(1)10Aj<1> (recessive) PMID:2499512
- l(1)10Bb: l(1)10Bb<G0169>
- l(1)10Ea: l(1)10Ea<4> (recessive) PMID:2499512
- l(1)1Bc: l(1)1Bc<14> (recessive) PMID:2499512
- l(1)1Ef: l(1)1Ef<1> (maternal effect) PMID:8510653; l(1)1Ef<1> (recessive) PMID:2499512
- l(1)20Ca: l(1)20Ca<1> (recessive) PMID:2499511; l(1)20Ca<1> (recessive) PMID:2499512
- l(1)2Ce: l(1)2Ce<2> (recessive) PMID:3928431
- l(1)2Fd: l(1)2Fd<2> (recessive) PMID:6437900
- l(1)6Ed: l(1)6Ed<4> (recessive) PMID:17246118; l(1)6Ed<7> (recessive) PMID:17246118; l(1)6Ed<3> (recessive) PMID:17246118; 8 more
- l(1)7Cg: l(1)7Cg<1> (recessive) PMID:2499512
- l(1)7Dk: l(1)7Dk<8> (recessive) PMID:2499512
- l(1)7Dm: l(1)7Dm<8> (maternal effect) PMID:6479445
- l(1)air7: l(1)air7<10> (recessive) PMID:17246118; l(1)air7<19> (recessive) PMID:17246118; l(1)air7<23> (recessive) PMID:17246118; 16 more
- l(1)EH275a (lethal (1) EH275a): l(1)EH275a<1> (recessive) PMID:8608920
- l(1)G0001: l(1)G0001<G0001>
- l(1)G0068: l(1)G0068<G0068>
- l(1)G0073: l(1)G0073<G0073>
- l(1)G0119: l(1)G0119<G0119>
- l(1)G0140: l(1)G0140<G0140>
- l(1)G0182: l(1)G0182<G0182>
- l(1)G0189: l(1)G0189<G0189>
- l(1)G0195: l(1)G0195<G0195>
- l(1)G0197: l(1)G0197<G0197>
- l(1)G0213 (lethal (1) G0213): l(1)G0213<G0213>
- l(1)G0275: l(1)G0275<G0275>
- l(1)G0277: l(1)G0277<G0277>
- l(1)G0304: l(1)G0304<G0304>
- l(1)G0344: l(1)G0344<G0344>
- l(1)G0352: l(1)G0352<G0352>
- l(1)G0357: l(1)G0357<G0357>
- l(1)G0366: l(1)G0366<G0366>
- l(1)G0378: l(1)G0378<G0378>
- l(1)G0460: l(1)G0460<G0460>
- l(1)G0463: l(1)G0463<G0463>
- l(1)G0478: l(1)G0478<G0478>
- l(1)G0497: l(1)G0497<G0497>
- l(1)rp1: l(1)rp1<1>
- l(1)rp2: l(1)rp2<1>
- l(1)TK102: l(1)TK102<1> (recessive) PMID:1516819
- l(1)TK108: l(1)TK108<1> (recessive) PMID:1516819
- l(1)TK110: l(1)TK110<1> (recessive) PMID:1516819
- l(1)TK115 (lethal (1) TK115): l(1)TK115<1> (recessive) PMID:1516819
- l(1)TK119: l(1)TK119<1> (recessive) PMID:1516819
- l(1)TK121: l(1)TK121<1> (recessive) PMID:1516819
- l(1)TK131: l(1)TK131<1> (recessive) PMID:1516819
- l(1)TK205: l(1)TK205<1> (recessive) PMID:1516819
- l(1)TK238: l(1)TK238<1> (recessive) PMID:1516819
- l(1)TK239: l(1)TK239<1> (recessive) PMID:1516819
- l(1)TK302: l(1)TK302<1> (recessive) PMID:1516819
- l(1)TK308: l(1)TK308<1> (recessive) PMID:1516819
- l(1)TK401 (lethal (1) TK401): l(1)TK401<1> (recessive) PMID:1516819
- l(1)TK407 (lethal (1) TK407): l(1)TK407<1> (recessive) PMID:1516819
- l(1)TK410: l(1)TK410<1> (recessive) PMID:1516819
- l(1)TK412: l(1)TK412<1> (recessive) PMID:1516819
- l(1)VA335: l(1)VA335<1> (recessive) PMID:2499512
- l(2)01482: l(2)01482<01482> (rescuable maternal effect) PMID:8978055
- l(2)05327b: l(2)05327b<05327b> (recessive) PMID:12086602
- l(2)44Da: l(2)44Da<2> PMID:10732682; l(2)44Da<1> PMID:10732682; l(2)44Da<3> PMID:10732682
- l(2)44Dd: l(2)44Dd<1> PMID:10732682
- l(2)44Fa: l(2)44Fa<14> PMID:10732682; l(2)44Fa<15> PMID:10732682; l(2)44Fa<6> PMID:10732682; 13 more
- l(2)44Fb: l(2)44Fb<1> (recessive) PMID:8045382; l(2)44Fb<2> (recessive) PMID:8045382
- l(2)44Fe: l(2)44Fe<6> (recessive) PMID:8045382; l(2)44Fe<7> (recessive) PMID:8045382
- l(2)44Ff: l(2)44Ff<2> PMID:10732682; l(2)44Ff<1> PMID:10732682; l(2)44Ff<4> PMID:10732682; 4 more
- l(2)44Fg: l(2)44Fg<7> PMID:10732682; l(2)44Fg<4> PMID:10732682; l(2)44Fg<5> PMID:10732682; 3 more
- l(2)45Aa: l(2)45Aa<1> PMID:10732682; l(2)45Aa<3> PMID:10732682
- l(2)45ABa: l(2)45ABa<1> (recessive) PMID:8045382; l(2)45ABa<2> (recessive) PMID:8045382; l(2)45ABa<3> (recessive) PMID:8045382
- l(2)45Ag: l(2)45Ag<2> PMID:10732682; l(2)45Ag<1> PMID:10732682; l(2)45Ag<3> PMID:10732682
- l(2)45Aj: l(2)45Aj<1> PMID:10732682; l(2)45Aj<2> PMID:10732682
- l(2)45Ak: l(2)45Ak<1> PMID:10732682
- l(2)45Am: l(2)45Am<1> PMID:10732682
- l(2)45Bc: l(2)45Bc<3> PMID:10732682; l(2)45Bc<5> PMID:10732682; l(2)45Bc<4> PMID:10732682
- l(2)45Bd: l(2)45Bd<1> PMID:10732682; l(2)45Bd<3> PMID:10732682; l(2)45Bd<2> PMID:10732682
- l(2)46Cb: l(2)46Cb<1120> PMID:8056304; l(2)46Cb<1313> PMID:8056304
- l(2)46Cj: l(2)46Cj<20-10> PMID:11810242
- l(2)46Ck: l(2)46Ck<unspecified> PMID:11810242
- l(2)46Cl: l(2)46Cl<68-11> PMID:11810242
- l(2)46Ea: l(2)46Ea<24-15> PMID:11810242
- l(2)46Fa: l(2)46Fa<31-15> PMID:11810242
- l(2)51Da: l(2)51Da<l17> (heat sensitive) PMID:2249762
- l(2)51Db: l(2)51Db<lD2> PMID:2249762
- l(2)52AD: l(2)52AD<l16> PMID:2249762; l(2)52AD<l6> PMID:2249762
- l(2)60Df: l(2)60Df<D1199> (recessive) PMID:2127581
- l(2)C103: l(2)C103<C103> (recessive) PMID:1627479
- l(2)C19: l(2)C19<C19> (recessive) PMID:1627479
- l(2)C54: l(2)C54<C54> (recessive) PMID:1627479
- l(2)dtl: l(2)dtl<Ar4> (recessive) PMID:8666267; l(2)dtl<Ad3> (recessive) PMID:8666267; l(2)dtl<Ag4> (recessive) PMID:8666267; 5 more
- l(2)DTS19 (lethal (2) DTS19): l(2)DTS19<1> (dominant, heat sensitive) PMID:3089869
- l(2)DTS513: l(2)DTS513<1> (heat sensitive) PMID:3089869
- l(2)gl: l(2)gl<hs.PD> (paternal effect, heat sensitive) PMID:16489228
- l(2)II032: l(2)II032<1> (recessive) PMID:28305337
- l(2)IIJ59: l(2)IIJ59<1> (recessive) PMID:28305337
- l(2)IP85: l(2)IP85<1> (recessive) PMID:28305337
- l(2)k06712: l(2)k06712<k06712> (recessive) PMID:7789767
- l(2)PC4-51: l(2)PC4-51<51> (recessive)
- l(2)PC4-S: l(2)PC4-S<159> (recessive)
- l(2)Ta: l(2)Ta<rts> (heat sensitive) PMID:2249762
- l(3)00281: l(3)00281<00281> (maternal effect) PMID:8978055
- l(3)04837 (lethal (3) 04837): l(3)04837<04837> (maternal effect) PMID:8978055
- l(3)05430 (lethal (3) 05430): l(3)05430<05430> (maternal effect) PMID:8978055
- l(3)09904c: l(3)09904c<09904c> (recessive) PMID:8978055
- l(3)16107: l(3)16107<16107> (recessive) PMID:14663523
- l(3)3450-A: l(3)3450-A<B1> (recessive)
- l(3)3450-B: l(3)3450-B<A1> (recessive)
- l(3)3450-F: l(3)3450-F<G3> (recessive)
- l(3)3450-O: l(3)3450-O<Q9> (recessive)
- l(3)68Bf: l(3)68Bf<1> PMID:825718
- l(3)68Bg: l(3)68Bg<1> (recessive) PMID:3082712
- l(3)86Fg: l(3)86Fg<S054907> (recessive)
- l(3)94Fa: l(3)94Fa<T6> (recessive) PMID:8244007
- l(3)C106: l(3)C106<C106> (recessive) PMID:1627479
- l(3)C18: l(3)C18<C18> (recessive) PMID:1627479
- l(3)ff29: l(3)ff29<ff29>; l(3)ff29<ff29> PMID:11785288
- l(3)ff30: l(3)ff30<ff30>
- l(3)ff5: l(3)ff5<ff5>
- l(3)ffA: l(3)ffA<ffA>
- l(3)L3D: l(3)L3D<L3D> (recessive) PMID:14663523
- l(3)Me10: l(3)Me10<1> (recessive) PMID:15110045
- l(3)R102: l(3)R102<1> PMID:825718
- l(3)R112: l(3)R112<1> PMID:825718
- l(3)R142: l(3)R142<1> PMID:825718
- l(3)R159: l(3)R159<1> PMID:825718
- l(3)R18: l(3)R18<1> PMID:825718
- l(3)R26 (lethal of Roberts 26): l(3)R26<1> PMID:825718
- l(3)R33: l(3)R33<1> PMID:825718
- l(3)R350: l(3)R350<1> PMID:825718
- l(3)R4: l(3)R4<1> PMID:825718
- l(3)R45: l(3)R45<1> PMID:825718
- l(3)R52: l(3)R52<1> PMID:825718
- l(3)R70: l(3)R70<1> PMID:825718
- l(3)R73: l(3)R73<1> PMID:825718
- l(3)R78: l(3)R78<1> PMID:825718
- l(3)R88: l(3)R88<1> PMID:825718
- l(3)S004209b: l(3)S004209b<S004209b> (recessive) PMID:9409831
- l(3)S007403a: l(3)S007403a<S007403a> (recessive) PMID:9409831
- l(3)S024639b: l(3)S024639b<S024639b> (recessive) PMID:9409831
- l(3)S049405a: l(3)S049405a<S049405a> (recessive) PMID:9409831
- l(3)S101206b: l(3)S101206b<S101206b> (recessive) PMID:9409831
- l(3)S104101: l(3)S104101<S104101> (recessive)
- l(3)S118602b: l(3)S118602b<S118602b> (recessive) PMID:9409831
- l(3)S136802: l(3)S136802<S136802> (recessive) PMID:9409832
- l(3)S144607b: l(3)S144607b<S144607b> (recessive) PMID:9409831
- l(4)102CDf: l(4)102CDf<2> (recessive) PMID:4208793; l(4)102CDf<3> (recessive) PMID:4208793; l(4)102CDf<4> (recessive) PMID:4208793; 5 more
- l(4)102CDh: l(4)102CDh<1> (recessive) PMID:4208793; l(4)102CDh<1> (recessive); l(4)102CDh<2> (recessive) PMID:4208793; 3 more
- lab: lab<14> (recessive) PMID:8566751
- Lac (Lachesin): Lac<BG01462> PMID:14681183; Lac<unspecified> PMID:16682215
- lace: lace<unspecified> (recessive) PMID:2123463; lace<2> (recessive) PMID:2123463; lace<15> PMID:2123463; 9 more
- LanA: LanA<6-36> (recessive) PMID:8223265; LanA<7-5> (recessive) PMID:8223265; LanA<9-32> (recessive) PMID:8223265
- LanB1: LanB1<1B1> PMID:19906841
- Lapsyn: Lapsyn<zg1> (recessive) PMID:21422168
- lark: lark<1> (recessive) PMID:8307324
- lds: lds<Hor-D> (dominant, maternal effect, maternal effect) PMID:19047413; lds<HD5.1> (maternal effect) PMID:19047413; lds<Hor-D> (maternal effect) PMID:2499514; 1 more
- lfb: lfb<unspecified>
- lilli: lilli<00632> (maternal effect) PMID:8978055; lilli<unspecified> (recessive) PMID:11171404; lilli<2L-75-1> (non-rescuable maternal effect, recessive); 3 more
- lin: lin<unspecified> (recessive)
- lncRNA:acal: lncRNA:acal<GS325ND3> PMID:25710168; lncRNA:acal<5> PMID:25710168; lncRNA:acal<3> PMID:25710168; 3 more
- loco: loco<Δ13> (recessive) PMID:10079238; loco<Δ293> (recessive) PMID:10079238
- lok: lok<E51> (maternal effect) PMID:12804777
- lola: lola<k09901> (recessive) PMID:7789767
- loqs: loqs<f00791> (paternal effect) PMID:15918770; loqs<KO> PMID:23063653
- lost: lost<1> (maternal effect) PMID:21752933
